# copper chaperone activity

Organism: Schizosaccharomyces pombe
Source: Gene Ontology annotations
Aspect: molecular function
Evidence codes: IBA biological aspect of ancestor; IDA direct assay; IEA electronic annotation; ISO sequence orthology; ISS sequence or structural similarity; TAS traceable author statement

Directly binding to and delivering copper ions to a target protein.

Genes annotated directly (5):
- cox1102 (rsm22-cox11 tandem protein cox1102): enables, ISO (has input cox1); ISS
- cox1101 (rsm22-cox11 tandem protein cox1101): enables, ISO (has input cox1); ISS
- cox17 (cytochrome C oxidase copper chaperone Cox17): enables, IEA; ISO (has input cox1101); ISO (has input cox1102); ISO (has input sco1); 1 more
- sco1 (copper chaperone Sco1): enables, IEA; ISS (has input cox1; has input cox2)
- atx1 (Cu chaperone Atx1): enables, TAS (has input ccc2) PMID:15107426; IDA (has input cao1) PMID:18723604; IBA; IEA

Further genes annotated to more specific terms (1):
ccs1

Identifier: GO:0016531
Synonyms: copper carrier activity
Parent terms: is a metallochaperone activity
Child terms with annotated genes: superoxide dismutase copper chaperone activity (1)
